# BATF3 (basic leucine zipper ATF-like transcription factor 3)

Organism: Homo sapiens
Source: ChEA3 tissue library, heart
Content: genes co-expressed with the factor in samples of this tissue

Co-expressed genes (300):
BCL3, SERTAD1, SLC43A3, SOCS3, GPR4, C11orf96, CCL8, DTX1, THBD, TMEM70, ETS2, ZFP36, IL3RA, CCL2, SLC25A28, IL1RN, IRF7, IL6R, BATF, PIM3, ADAMTS4, ITPRIP, SBNO2, GNA15, PILRA,
CSRNP1, PITPNC1, GADD45G, FES, SOX10, SELENOK, RNF122, DBNDD2, TNFRSF6B, ACKR1, INPP1, CDC42EP4, GNGT2, CH25H, PHYHIP, PROK2, NFIL3, IFITM2, SERPINB1, RP5-934G17.6, METRNL, S1PR4, CEBPB, SMIM12, STOM,
AREG, HSPB8, DTNBP1, RP11-326A19.5, CDK2AP2, TNIP2, MAFF, TMEM205, CHCHD4, VSIG2, BCL6, BAG3, DNAJA4, CST7, CISD3, TUSC1, RASL11A, AQP3, UBE2B, SRRM3, RGS16, POLR2J, CIAO2B, CD55, AC110615.1,
MAP3K14, CX3CL1, MOB3C, CEBPD, CCL4, INAFM1, NUDC, MIA, EFNA1, GPAT2, FAM167B, FGR, GTF3A, CRYAB, FCER1G, HVCN1, HMOX2, NENF, GCH1, RAB20, RPIA, FFAR3, NDUFB4, NFKB2, DUSP8,
NDRG1, MAP2K3, BCL7B, IL4I1, PLAAT3, NOD2, PTGDS, IGFLR1, MICOS10, CYTH1, HSPA1A, ESAM, IFRD2, ITGAX, FLOT1, RHEB, BCL2A1, RAB15, XIRP1, TMEM176A, PLSCR1, TNFRSF4, LCP2, SOD1, MRPS24,
NR2C2AP, SLCO2A1, IRF1, ADGRG1, ECH1, OASL, MRPS12, ARRB2, MRPL20, RAMP3, SDR39U1, NFKBIA, FAM43B, PLA1A, GRPEL1, PITPNM2, KCNK7, CCL11, SPATA2, DLL1, CAMK2N1, CIB1, TDRD10, HSPA1B, IFI30,
TRMT61A, FUNDC2, GPX3, IL15RA, COX14, COX5A, PLA2G2A, SURF1, CH507-9B2.1, SLC25A19, MARCHF9, EFHD2, DNAJB5, SPNS2, MID1IP1, NDUFB6, A4GALT, NDUFB2, LSM10, SLC25A26, ERCC1, CFP, NEIL2, KCNK1, NDUFA3,
FCMR, IL2RG, DUSP22, HPCAL1, HLA-DRB3, IL33R, COX4I1, FBXW4, TNFSF13, SEMA3B, CST3, OXCT2P1, S100A12, SCN1B, LRG1, BAG1, NXT1, BIRC3, HAX1, NDUFB11, MAFK, PNPLA2, PPP2CB, TYMP, UXT,
CD52, NDUFAF2, PARK7, PAM16, HIVEP3, PLEKHA4, NDUFA12, ABRA, PHF1, PEBP1, NDUFB10, CH507-9B2.9, GZMB, MRPL34, YBX3, SMDT1, MRPL24, GFPT2, NAMPT, MPZ, SLC66A2, ADAM8, POMC, THEM7P, UQCC2,
PFDN2, NR1H2, SECTM1, CCL13, FAM110D, TAMALIN, CXCR1, ARC, MSRB2, TMEM120A, MIEN1, RP11-216L13.16, NDUFA13, SPR, CALCA, GLRX2, MAP3K6, CLIC2, SLCO4A1, RARRES1, SELE, MSRA, DNPEP, DGKD, RPS19BP1,
GPATCH4, MDH2, SOCS1, GTPBP6, TMEM126A, CHRD, CEACAM3, TM2D3, ABI3, ADRB1, LRRC25, DNLZ, EIF1B, AURKAIP1, NDUFAB1, CXCL2, PCDHB4, MAP1LC3A, MAF1, POR, SERPING1, BCS1L, CPLX1, OSGIN1, RIPK3,
RP11-872D17.8, TIMM10, HABP4, SLAMF1, EIF3K, CMC1, CSF3, CHST7, POLR2I, CEACAM19, SNU13, COX6A2, CD300LF, RNASEH2C, SCHIP1, SPTSSA, NOP16, GSN, LYSMD2, POLR2L, TRAPPC2B, SOD3, AIF1, VWA1, NDUFB9
